Organism: Homo sapiens
Source: Alliance of Genome Resources disease annotations
Evidence codes: IAGP association of genotype and phenotype

Associated genes (1):
- CACNA1C (calcium voltage-gated channel subunit alpha1 C): implicated, IAGP

Disease: neurodevelopmental disorder with hypotonia, language delay, and skeletal defects with or without seizures
An autosomal dominant intellectual developmental disorder characterized by behavioral abnormalities and developmental delay ranging from mild-to-moderate impaired intellectual development with expressive language delay to severly impaired intellectual development, severe hypotonia with delayed walking or inability to walk, and poor or absent speech that has material basis in heterozygous mutation in the CACNA1C gene on chromosome 12p13.33.
Identifier: DOID:0070536
Synonyms: NEDHLSS
Parent terms: is a autosomal dominant intellectual developmental disorder; is a bone disease; is a epilepsy; is a Language Development Disorders; is a Muscle Hypotonia
